Organism: Homo sapiens
Source: Harmonizome dataset Pathway Commons Protein-Protein Interactions
Set type: interacting protein
Association: protein-protein associations from low-throughput or high-throughput protein-protein interaction data
Measurement: association by data aggregation

Genes (62):
UBC, SRP72, HSPD1, SRF, BDNF, XIAP, LMNA, APAF1, UBE4A, CASP2, BIRC6, MAPT, PSEN2, VIM, SP1, PPL, CASP9, NGF, SORT1, LMNB1, UBE4B, TOP1, PCYT1A, CFLAR, PRKAB2,
RB1, IKBKG, NUCB1, LMNB2, PRKCZ, TRAF1, PSME3, KRT18, PARP10, MAPK6, PTK2, SYF2, NGFR, NUAK1, HTT, SATB1, CASP3, CASP10, ACIN1, CASP8, NUCB2, IQGAP1, COPS6, DSP, NEDD4,
KARS1, CASP7, CRYAB, NUMA1, PIN1, APP, TFAP2A, PSEN1, TAB1, CHD3, EIF2S1, HNF4A

Gene list: CASP6
caspase 6, apoptosis-related cysteine peptidase. This gene encodes a protein which is a member of the cysteine-aspartic acid protease (caspase) family. Sequential activation of caspases plays a central role in the execution-phase of cell apoptosis. Caspases exist as inactive proenzymes which undergo proteolytic processing at conserved aspartic residues to produce two subunits, large and small, that dimerize to form the active enzyme. This protein is processed by caspases 7, 8 and 10, and is thought to function as a downstream enzyme in the caspase activation cascade. Alternative splicing of this gene results in two transcript variants that encode different isoforms. [provided by RefSeq, Jul 2008] (NCBI Entrez Gene Database, 839)
Link: http://www.ncbi.nlm.nih.gov/gene/839
